# rod photoreceptor disc membrane

Organism: Sus scrofa
Source: Gene Ontology annotations
Aspect: cellular component
Evidence codes: IEA electronic annotation

Stack of disc membranes located inside a rod photoreceptor outer segment, and containing densely packed molecules of rhodopsin photoreceptor proteins that traverse the lipid bilayer. It is thought that rod disc membranes arise as evaginations of the ciliary membrane near the base of the outer segment, which then become completely separated from the ciliary membrane, during the development of the rod outer segment.

Genes annotated directly (3):
- PDE6B (phosphodiesterase 6B): is active in, IEA
- RHO (rhodopsin): is active in, IEA
- PDE6A (phosphodiesterase 6A): is active in, IEA

Identifier: GO:0120202
Parent terms: is a cytoplasmic vesicle membrane; is a photoreceptor disc membrane
Child terms with annotated genes: rod photoreceptor phosphodiesterase 6 complex (2)
